# EBF3 (EBF transcription factor 3)

Organism: Homo sapiens
Source: ChEA3 tissue library, endocrine glands
Content: genes co-expressed with the factor in samples of this tissue

Co-expressed genes (300):
SMTNL1, IL18RAP, VIT, TSKS, LARP4P, DHRS7C, TNNI2, TNNT3, SLN, TRDN, MYL2, ACTN2, YBX3, RP11-578F21.6, ANGPTL8, CANX, PROC, TNNT1, DBX2, SH2D4B, MMP27, CTD-2027I19.2, CTD-2026G22.1, RP5-874C20.8, HS3ST6,
RP3-369A17.6, XPNPEP2, RP11-296A16.1, CYP3A7-CYP3A51P, CRHR2, AMPD1, CFAP61, ALDH3A1, CTC-260E6.2, THPO, FLNC, ASGR2, WDR38, TNNI1, THSD7B, SPATA9, SBK3, C1orf87, SPMIP6, RP11-169K16.8, ARPC4-TTLL3, TRIM63, CES1P1, JAKMIP1, SLC5A11,
MYOZ1, UNC45B, ART5, OPN4, ZFP91-CNTF, EGF, RASL10A, CATSPER3, TMEM59, CAVIN4, PMF1-BGLAP, AURKC, ASIP, NT5C3AP1, AC002310.11, SPEF1, NRAP, SEL1L2, GLI1, MYF6, ODAM, HNRNPDL, RP11-443P15.2, RP11-548K23.11, TTLL10,
THRAP3P1, TMEM151A, RGS7, ASB14, MAT2B, RAP1A, TAC1, SLC26A9, VIP, KCNE2, ENO3, CSDE1, GOLGA8VP, LOC102724594, GOLGA8K, ANKDD1B, CCDC47, GDF10, STYK1, MIOS, C9orf43, TULP2, SELENOV, NSMCE4A, MORN1,
DSCAML1, BBOX1, COP1, MYH15, PHOSPHO2, MTMR14, RASGEF1C, FBXL5, APOBEC3H, SPINK5, ABLIM2, NRG3, TBX22, CUTC, MYO3A, BMX, AC002985.3, SH2D2A, PPP1R36, SLC6A12, CASQ1, SECTM1, IRX6, CNTN3, SERPINF2,
FUBP3, KCNH8, RPS16, ARPP21, GLRA4, MAP7D1, CACNG6, WEE2, ZKSCAN8P1, MYRIP, FABP4, RIBC1, AC008074.1, KRABD1, LARP7, TAS2R14, XIRP2, PARD6A, BAG3, GAL3ST1, RP1-130H16.18, AIMP1, ERC2, CRYZ, LEP,
PRAP1, IL15RA, THRAP3, ZNF30, MBD2, VIPR1, FHL1, SOX5, KIAA1755, PPP1R3F, HSPA4, NPAS1, MYO7B, LGI4, RYR1, TMEM176B, EBF2, ELAVL4, SLC26A5, RBM11, FIP1L1, TMEM87A, BMPER, BIVM-ERCC5, PTPRA,
DCAF6, ZNF622, KEAP1, DTX2P1, UPF2, CES1, MBIP, KCNQ4, ZFP2, SLC2A9, PRRG2, RAD21L1, ZHX1-C8orf76, DNAI1, C10orf90, CASC3, ING4, ILKAP, PCDH19, BFSP1, ALG1L1P, REM1, FAM3D, KRI1, CPQ,
EIF1, KLRG2, RBAK-RBAKDN, VTI1BP1, INMT-MINDY4, USH1C, P2RX5, TOR1AIP1, SLC4A1AP, ALKBH2, CTNNAL1, CHRND, MAGOH, SHD, ATP6V0C, SFTPD, ZDHHC1, HNRNPUL2-BSCL2, INTS10, DIRC3, PDE1A, TTC13, RMP64, CIDEA, LRRFIP2,
AMD1P3, SLC25A12, DDX23, HSPA12B, STX19, HFM1, RTN2, CCDC192, AC096949.1, GSTM1, TRA2A, ATP2A1, CTD-2583A14.10, HAAO, CLEC5A, ZNF182, MARK1, MYO18A, CFAP46, NSMCE1, KRT4, DNAJA2, CCDC9, SHANK3, GPT,
STYXL2, CBFA2T3, GLIS1, EVC2, HYI, RBM34, GABRA5, TREH, GLOD5, NCAPH2, HERC6, EBF1, TRPM5, SEMA5B, DYNC1I1, GS1-124K5.2, IFT54, RAP1GAP, NAE1, CAST, CHD4, WNK2, CRBN, SLC6A13, SELENOS,
TEK, RSPH1, RP11-793H13.10, CIROZ, CD1D, MAST2, SPA17, RP11-343C2.11, CBLC, HOXD3, CARMIL3, TDRD10, CIRBP, SYS1-DBNDD2, TECTA, CMTR1, C8G, MMP17, GYG2, SEMA3G, MSL3, ZFYVE21, KDM1B, RRP36, PKIA
